Organism: Homo sapiens
Source: Harmonizome dataset COMPARTMENTS Text-mining Protein Localization Evidence Scores 2025
Set type: cellular component
Association: protein-cellular component associations from automated text-mining of biomedical literature
Measurement: association by text-mining

Genes (1000):
CGAS, TP53BP1, ATM, TP53, H2AX, CHEK1, BRCA1, LMNB1, PRKDC, BRCA2, TREX1, H2BC21, RAD51, H3-4, CD302, IRF3, CENPA, H3-5, H3C13, H3-7, OGG1, XRCC6, TBK1, CHEK2, FBF1,
AURKB, XRCC1, XRCC5, FANCD2, HPRT1, PIGA, MUS81, PARP1, CDK1, POLR1B, CENPE, RNASEH2B, XRCC4, RAD50, CYP1A1, GAPDH, MDC1, PLK1, RET, PIWIL1, PIWIL4, ERCC6L, GPT, BUB1B, STN1,
SERPINA2, IFNB1, ANXA5, H2AC19, H2AC20, CASP3, RBBP8, ERCC1, STING1, EXO1, LIG4, BANF1, RAD52, CCNA2, DICER1, CCNA1, SLX4, GPX5, LMNB2, TOPBP1, GPX6, GPX8, GPX7, BANF2, GPX2,
GPX3, PCNA, MYC, POLR1A, IL6, CHMP7, XRCC3, CDPF1, CYP1A2, DNASE2, CENPB, CDKN2A, RPL29, C4A, CCNB1, POLK, XPA, GSTM1, LBR, ERCC2, TNF, BCL2, RNASEH2A, PHGDH, DEFB105B,
WEE1, PPIG, IFI16, EGFR, PALB2, POLD3, ATRX, PXDN, PXDNL, CD274, GADD45A, LMNA, MLH1, H4C15, DDX41, CD8A, RNASEH1, MT1E, NHEJ1, ATRIP, H4C7, SAMHD1, ERBB2, BUB1, SLX1A,
MDM2, PTTG2, EMD, H2BC12, PTTG1, CDK2, TERT, H2BC3, TIMELESS, IL1B, H2BC18, CENPS-CORT, H2BC17, APEX1, H2BC4, ESPL1, STAT1, H2BC5, DEFB105A, H2BK1, H2BW1, H2BW2, H2BC12L, H2BC13, KIF11,
H2BC9, H2BC14, H2BC26, GEN1, TFRC, TOP2A, CXCL10, H2BC15, H2BC11, AIM2, PCNT, PLK4, SPO11, CYP2E1, H2BC1, RNF8, FANCI, CYP3A4, INO80B, NFKB1, RIGI, PHC3, RNASEH2C, LEMD2, IFNAR1,
RNF168, DNA2, SMC1A, FANCA, EME1, CDT1, INS, CDK4, EPCAM, RMI1, AKT1, TGFB1, NDC80, NEK2, CD63, AURKA, MGMT, CYP2B6, KCNH2, CCNL2, BUB3, BAX, CIP2A, GSTP1, TERF1,
IFIT1, PTPRC, HSPA4, RAD21, MAD2L2, ESR1, MTHFR, MCM4, ENPP1, H1-0, REV3L, CCL5, SLCO6A1, RMI2, PPP3CA, IFNG, CDC20, DNMT1, RECQL, TCHP, SLC46A2, SRSF1, DEFB104B, CD4, NTHL1,
IFIH1, MAVS, PTEN, RBL1, TOP1, BLM, FHIT, SLC19A1, DEFB104A, CENPT, ADAR, MTOR, MSH2, NCAPD3, MCM6, WRN, NSMCE2, IRF7, CENPF, TOP2B, EGF, ISG15, GLB1, CCND1, CETN1,
CTLA4, NUP153, TFPI, MSH3, LOC107987479, TLR9, CD9, POLM, EPHX1, TRIP12, ERCC3, FEN1, FANCC, RGPD1, PRIMPOL, MYCN, MSH6, GSR, IFNA1, CXCL8, IL10, TUBE1, ARTN, CASP9, EEPD1,
HSP90AB1, CYCS, PIK3CA, MAD2L1, MAD1L1, FANCG, BIRC5, FANCL, CYP1B1, CD81, SLC22A16, IL1A, NUP133, POLL, HSP90AA1, STAG2, SUN1, IRF1, ADCY10, DNTT, BCL2L1, RAD17, SGO1, TERF2, KIF2C,
TTLL6, CENPC, OR2AG1, STAT3, BARD1, NUMA1, TTLL4, LEMD3, POLR3E, GNB1L, RAD9A, CDC25A, FANCM, TDP2, CDC25C, BRAF, NEIL3, WDR70, MN1, KIFC1, MPG, RPL21, AHCTF1, SMC4, CROCC,
KLHDC8B, CCL2, TUBD1, FOXK1, DFFB, NUP107, PIK3CB, AGBL5, CLSTN1, INCENP, PIK3CG, PARG, CALR, BCHE, SMC3, POLG2, HELQ, H2AZ2, IFI44, NCAPD2, DHFR, RAD18, CPAP, SMARCAL1, PGBD5,
HIF1A, KIF18A, TTF2, RNF20, IFIT3, HUS1, CASP8, GALE, NSMCE3, HJURP, HMOX1, MAPK3, NUP98, MAP1LC3B, RIPK2, NCAPG2, PIK3C3, F3, TMEM115, ATG5, PMS2, CDKN3, PAXX, LRIG1, TRIM56,
RAD51C, KNL1, CYP2C19, B3GALNT1, CASP1, WIPI2, CD34, RAD51D, BLK, H2AC7, CASP2, MACROH2A1, MRE11, SETX, CCDC81, NQO1, RNASE1, MCM5, MCM9, RAG1, MTR, SMC5, BRIP1, IDH1, MUTYH,
WWOX, BECN1, HDAC9, CAMKMT, MIER1, CYP2C9, BOD1, DDX60, HADHA, SHC2, ERCC4, ULK1, XPO1, XRCC2, PAXIP1, CCNE1, PGBD2, CTNNB1, RELA, CDK6, SQSTM1, USP35, REC8, SUN2, APTX,
IFIT2, TRIP13, MX1, TLR1, CDC6, DNMT3A, ABL1, AGBL4, ERV3-1, ESCO2, MLH3, RCC1, TRAF6, KIT, AURKC, RTL8B, FAM50B, RAD51B, PNKP, KIF4A, RPA3, MUC1, DSN1, TTK, SNAPC2,
E2F4, NEIL1, TRIM38, TDG, SASS6, PMAIP1, EDIL3, HRAS, RFWD3, TTL, AREG, CNTLN, RAD54B, DNMT3B, OAS2, TINF2, HMGB3, CBX5, MAP3K20, NMU, POLD2, H2AZ1, PTGS2, TOX, POLD1,
GSTO2, CD44, IL2, PDPN, POLI, CD24, TFAM, MCM3, MCM8, CGGBP1, PIDD1, HMGB1, TOP3A, IL18, EIF3F, PGRMC1, SLC35A2, CSF2, TRIM24, FN1, DHX58, NCAPH2, POTEF, KLRK1, CDC7,
FOXM1, MIS12, IRF9, CDC45, RECQL5, SHLD2, DCLRE1C, FAM50A, IFI44L, PYDC1, ZUP1, PMEPA1, AGO2, SUV39H1, GABARAPL2, JUN, ERVW-1, CTDNEP1, DNAH8, REV1, HROB, SSR2, FGF13, MZT1, VCL,
GABARAPL1, PARP2, IDO1, TMEM201, KLKB1, RNF40, IFI27, TBP, MPO, POLN, PSMA7, ERVFRD-1, SMARCA2, TLR4, CD47, DDB2, MMP2, B3GAT2, DNASE2B, ERCC6, TBL1X, MCMBP, TOP3B, EP300, DDB1,
E2F1, AHR, LRIG3, IFNA4, LRRC8A, ECT2, PON1, PDCD1, CD86, MSH4, ATG7, SOX2, OAS1, PPP1R7, GJA1, POU5F1, GMNN, OASL, SMARCA5, NCAPH, SMARCA4, BBC3, RB1, KAT2B, CDCA5,
DBF4, RAG2, KPNA2, H1-2, PQBP1, SCGB1A1, CEP131, GSTO1, BOD1L1, PCDH7, DAXX, MDM4, NFE2L2, FBL, SEC24C, TBX1, MAN1C1, PGR, TANGO6, CYP2A6, SMC1B, TSG101, NIPBL, PYHIN1, CENPH,
NRAS, IFNA2, USP7, RELB, DOP1A, ANKS3, STIL, DNAJC5, STK11, PNCK, GYPE, RRP1B, RADX, ITGAM, TECR, ITGB3, NRDE2, REEP3, EIF2AK3, POLR2C, B2M, RNF26, TACC3, RAB33B, ZFR,
IFNL1, KAT5, MCPH1, CD59, MLKL, TRDMT1, FSBP, NFKBIA, FZR1, TGFBI, MAU2, ACHE, DNASE1L3, CETN3, MCL1, TDP1, TYMS, ANXA8L1, ZGRF1, DTX4, FANCE, TRIM14, GPT2, NLRP3, EZH2,
NCBP2L, TLR3, ACOD1, LOC102724560, GTSE1, CLSPN, MMP9, SMARCAD1, CALM3, AFG1L, DDX53, KMT2A, IFNA17, CRADD, CETN2, POLR2A, SIRT6, CEP192, TIMP1, MTRR, SORD, MAT2A, DOLK, CKB, ZPR1,
ENDOG, NEK5, TTLL2, KMT2C, NF1, ARID1A, ABCG2, FBXW12, NUP85, RIPK3, NAT10, PRTFDC1, SYNE2, FOLH1, BTG2, IL4, NEIL2, CCDC141, UNG, KLLN, USP28, SFR1, RHBDF2, HPGDS, BCL9L,
CKMT2, CKMT1B, CEP170, WAPL, TRIM28, FOXP3, STK36, FLT3LG, RANBP2, LRATD2, HFM1, CDKN1B, CKM, DROSHA, CD80, PKMYT1, KAT2A, NME1, NANOG, CTCF, NUP214, LAMP1, CXCL9, SMARCA1, DEFB1,
SLC38A1, HELLS, CDK12, SMIM3, SIRT1, DAPK1, ICAM1, CEP152, RAD51AP1, CHMP2A, SESN1, MAP1LC3A, CEP250, PSMD5, LRRFIP1, NUP93, MYD88, MASTL, UXT, CEP164, H3C7, BCR, CCNF, CDK14, WRAP53,
FDXR, CEP57, UIMC1, NONO, LRRC45, RPRM, KIF2B, H1-4, DHFR2, CSRP1, APOBEC3A_B, APRT, LSM11, GSDMD, CNTD1, BRD4, MYB, RTEL1, CYB5R5, RHOA, P4HTM, ENSA, ITGAX, ZBP1, VRK1,
LSM14A, NUP50, CYP19A1, CEP78, CTRL, AFG2A, HSPA8, HDAC3, ZMYND8, IGF1, NUP160, ZRANB3, TANK, CEP55, CASP7, CD19, KEAP1, FAIM, TICRR, JAK1, MCM7, ZW10, NSD2, RFC3, WDR24,
ANKLE1, KRT8, GPR101, NINL, EN2, IFITM1, CALML5, CENPI, PGBD1, ZCCHC3, PPP2R1A, UGT2B15, ESCO1, IFNA13, SYCP3, AGO4, RBBP4, RAN, GRHL1, CYB5R4, FLT3, ALKBH2, ULK2, MUL1, CEP350,
CYB5R2, MSH5, INPP5E, CSF3, RNF185, PMS1, CXCL1, CALML3, PPM1D, NEK9, TMEM40, CDC25B, PPP1R12C, NXN, USP15, EME2, ZNF572, CUL4A, CDK5RAP2, ABRAXAS1, NOTCH1, SERTAD1, GZMB, RECQL4, DGCR8,
CCND2, MYH14, CHMP4B, UBTF, HORMAD1, IFNAR2, MND1, NPM1, IDO2, TUBB, TMEM150B, PPARG, XIAP, TK2, EGR1, NEK6, NUDT1, CCNG1, FBH1, MAPK8, IL3, PPP1CC, FASLG, SHH, POLR2B,
CALML6, CALML4, PINK1, LOC124905743, CDCA8, UHRF1, HDAC1, PRKN, RRM2, RAD21L1, KIF24, CHUK, BATF3, HLTF, AFF1, SMC6, RUBCN, ALK, CYB5R1, GUSB, SEM1, ERCC8, DEFB103A, CDKN2B, SETDB1,
FCGR3B, CCNE2, PNMA3, APP, AS3MT, MAPRE3, THPO, GOLPH3, SPMIP10, G3BP1, EPX, TCEAL1, CCP110, TRIM36, IKBKE, ELP3, PCDHA4, CEACAM5, RNF5, NISCH, ORC6, HCFC2, IL22RA2, CTBP1, SMIM8,
SOD2, CYB5R3, AICDA, TMEM11, NOP10, CTSS, IRF5, TRIM69, PPIL2, GZMA, CKAP5, CCNH, KNSTRN, HAVCR2, PIF1, PARP3, VPS72, LTB4R, USP25, ESR2, COMT, SETD1A, DDX1, NT5E, FMR1,
TRIM29, PLK2, RSAD2, RSU1, STAT2, CBX1, TIGIT, TSHZ1, SYNGAP1, TUBB2A, ENDOV, STAT6, KDM1A, TTC1, PRL, AGO3, KIF20A, SPAG4, DCLRE1A, KLF14, TIGD5, MX2, TMEM185A, FMN2, KLF4,
TGM5, CYLD, CENPQ, THOC1, IFNA5, LRBA, LAMP2, FOXO3, TNKS, ANKS6, HSPA14, TRIM41, TIGD6, ZNF322, FASN, DNAJC7, DFFA, NLRX1, E2F3, SRXN1, H3-3B, UBR5, NSMCE1, TRIM37, DKC1

Gene list: Micronucleus
A membrane-bounded organelle of ciliated protozoan cells that contains a diploid copy of the cell's complete genome. Sections of contiguous sequence in the macronucleus are often interrupted by internal eliminated sequences (IES), and may be permuted, in micronuclei. Genic transcription is not found in micronuclei. Some ciliate species may contain multiple micronuclei per cell. (Gene Ontology, GO_0031040)
Link: http://amigo.geneontology.org/amigo/term/GO:0031040
